Gene list: GOMF_UBIQUITIN_LIGASE_INHIBITOR_ACTIVITY
Species: Homo sapiens
Database: MSigDB 2026.2.Hs, GO molecular function
Description: ubiquitin ligase inhibitor activity
Exact source: GO:1990948

Members (15):
- ARHGAP5-AS1 (ARHGAP5 antisense RNA 1 (head to head))
- BAG5 (BAG cochaperone 5)
- CD83 (CD83 molecule)
- CDKN2A (cyclin dependent kinase inhibitor 2A)
- FBXO43 (F-box protein 43)
- FBXO5 (F-box protein 5)
- HTRA2 (HtrA serine peptidase 2)
- LIMK1 (LIM domain kinase 1)
- RPL11 (ribosomal protein L11)
- RPL23 (ribosomal protein L23)
- RPL37 (ribosomal protein L37)
- RPL5 (ribosomal protein L5)
- RPS15 (ribosomal protein S15)
- RPS20 (ribosomal protein S20)
- RPS7 (ribosomal protein S7)
